# BATF3 (basic leucine zipper ATF-like transcription factor 3)

Organism: Homo sapiens
Source: ChEA3 tissue library, pancreas
Content: genes co-expressed with the factor in samples of this tissue

Co-expressed genes (300):
RBP7, NLRP3, UCP2, RBM38, FNBP1, PHOSPHO1, TMEM40, BCL2A1, BANP, TRIM21, RGS19, NFATC2, PIK3CD, RRN3P2, STX11, TLE4, TASL, NFE2, MTMR14, C17orf67, STK4, RGS10, FAM78A, PLEK, COTL1,
CAMK1, AIF1, C19orf38, NEIL3, LY96, CD244, LYL1, MEOX2, LILRA1, C1orf162, FLACC1, CXCR1, GRK6, GAB3, TBC1D31, MNDA, ATP8B4, CLEC4A, GIMAP1, CALHM6, PRKCQ, MAP2K5, RAB8A, CD5L, APBB1IP,
AC013264.1, FPR1, BTK, ARHGEF6, TIPE2, AQP9, ICAM3, EVI2B, SEPTIN6, HCK, LY86, NCF1B, LCP2, ARRB2, UBXN1, NPL, SNX20, STK10, FYB1, PIK3CG, FCGR3B, ADGRE1, ANO2, H4C13, NT5M,
RPLP2, CD48, TYROBP, BIN2, KLF1, RASSF3, TFEC, NFYC, FAM107A, CASP1, PRKCB, CCL14, STAP1, RCSD1, PIP4K2A, FLI1, MEFV, FCGR3A, H3C11, JAML, GIMAP7, VSTM1, RPL7AP6, PILRA, LYN,
LRRK2, SOWAHD, ANP32B, XXBAC-BCX360G3.2, XXBAC-BPG554J19.2, BANK1, ARHGAP25, TAGAP, RHOG, CST7, CA1, GYPA, HBA2, DOCK2, RP11-686D22.7, GZMA, SP140, PLAC8, GAPT, NKG7, GIMAP4, TRIM58, BCL2L2-PABPN1, RBL1, DISC1,
SASH3, SKA3, GVINP1, MCTP1, RASSF2, RASGRP4, FGR, GIMAP8, STK17B, GIMAP6, RP11-206L10.8, AL078584.1, GPSM3, GZMB, PFN1, PLEKHA8P1, FGFBP2, CRTAM, HBM, GMPR, IRAG2, IRF8, MATK, CLEC12A, SCLT1,
EVI2A, CYTIP, MEF2C, LTA, NLRC4, RP11-474G23.1, IKZF1, NCR3, SIAH2, AC079325.6, RP11-849F2.7, KLRB1, SPIC, CD52, NINJ2, MPEG1, GMFG, H4C6, RASA3, CD300E, WAS, TNFSF8, H2BC14, ALAS2, AC005086.3,
CD160, CSK, PIK3R5, SLA, C1orf115, TMEM71, NCF1, AHSP, S100A12, GIMAP5, BTLA, CASP5, IFIT1B, TNF, SIGLEC9, CLECL1, THEMIS2, AC009950.1, NAP1L1, CD2, S100A9, GZMH, CX3CR1, NCF4, AKIRIN2,
SGF29, EPB41, SPTA1, AOAH, PSTPIP2, PVRIG, ARHGAP31, NCR1, GYPC, H2AC8, TLR8, MBNL3, ABI3, ADGRE3, FCN1, H2AC14, BCL7C, TBX21, H3C10, DOCK8, TXLNB, GIMAP2, H2BC7, PSME3IP1, P2RY10,
ERG, IL16, TRIM34, AIM2, SNCA, SPI1, PPP1R16B, MORC3, PYHIN1, ABCC4, RIPOR2, ZNF75A, ARHGDIB, SLFN14, RAB32, DNASE1L3, LRRC25, PDE6G, OR2W3, LILRA4, P2RY13, MARCHF1, CLEC10A, ACTB, DOK2,
SH3BGRL3, TRAF3IP3, WIPF1, RFLNB, FCER1G, ANKRD55, CLEC7A, NCF2, ANKRD33B, DAPP1, CPNE2, CYRIA, ZEB2, SMAP2, NR5A1, EBI3, RP11-582E3.4, STARD5, LCP1, LSP1, HCLS1, RPL23AP2, IPCEF1, PTPN22, MYL4,
EPB42, CLEC2B, RNY4P13, FASLG, XXBAC-BPG541D20.6, TRAT1, FAM30C, ZNF366, CXCR2, CDYL, PREX2, ABCC13, H1-3, ZCCHC7, FGL2, SH2D2A, RP11-313P13.4, H2AC16, CTSW, BPGM, TPO, NCF1C, LHX6, GIT2, IRF2
